Set: OE33
Species: Homo sapiens
Database: Harmonizome dataset COSMIC Cell Line Gene Mutation Profiles
Set type: cell line
Association: gene-cell line associations by mutation of gene in cell line
Measurement: gene mutation by data aggregation

Genes (351):
ABCA12, ABCB1, ACIN1, ACTL9, ADCY1, ADGRL4, ADGRV1, AFP, AGBL1, AMOTL2, ANKFN1, ANKRD17, ANKRD30A, ANKRD34B, APC, ARHGAP36, ARHGAP39, ARHGEF16, ARHGEF4, ARL13B, ARMC6, ARMCX3, ARV1, ASIC5, ASTN1,
ATF3, ATG2B, ATG3, ATP10B, ATP13A4, ATP1A1, ATP6V0A1, ATP8B2, AVIL, BLM, BMP10, BPIFB6, CA10, CALR3, CARD6, CCDC175, CCL28, CCNB1IP1, CD300LB, CD34, CDH20, CDH8, CDHR5, CDK11B, CDKN2A,
CENPB, CENPH, CEP78, CFAP100, CFAP43, CHD6, CHD7, CLEC1A, CLEC4C, CMTM5, CMYA5, CNTN1, CNTN4, CNTN5, CNTNAP2, CR2, CRAMP1, CRIPAK, CRYBG1, CSMD1, CTCFL, CTNND2, CUBN, CWC22, CYP19A1,
DCDC1, DDB1, DDI2, DENND4A, DGAT2, DLC1, DMWD, DMXL1, DNAAF3, DNAAF5, DNAH17, DOCK7, DPH3P1, DROSHA, DSEL, DSG2, DTX3L, DUS3L, E2F6, EEF2K, EFTUD2, EIF3G, EIF4G3, ELAVL2, ELF3,
ELOA2, ENPP2, ERAP1, ERCC2, ERCC6L, FAM120C, FAM13C, FAM181B, FANCM, FARP1, FAT4, FBXL2, FBXO41, FBXW11, FCRL6, FERMT2, FKBP8, FLJ34521, FURIN, FZD4, FZD7, GAB4, GABRQ, GBE1, GBP1,
GBP5, GCKR, GJA1, GMPS, GOLGA8EP, GPBAR1, GRB10, GRID2, GRIK4, GTF2IRD1, GTSF1L, H4C5, HKDC1, HMCN1, HS3ST4, HSPB2, IGHV1OR21-1, ILF2, INF2, ING3, INTS1, IPO7, IPO8, ITGA10, ITGA11,
ITGB1, ITGB4, IZUMO3, JAKMIP2, KAT6A, KATNAL2, KCNB2, KCND2, KDM2B, KIAA1671, KIF13A, KLHDC7B, KMT2E, KPTN, KRTAP5-2, KRTAP9-3, KSR2, LMNB2, LRRC27, LRRK2, LRRTM4, LY6K, MAP1A, MAP3K20, MAP4,
MARK4, MBD1, MCM9, MEOX2, MET, MGA, MINDY1, MMP7, MOCS1, MROH2A, MRPL3, MSRA, MST1, MUC16, MUC17, MVP, MYH2, MYLK3, MYO9B, NCS1, NDN, NDNF, NEB, NEK3, NIN,
NMBR, NOP53, NPEPPS, NPHP1, NXPH4, NYNRIN, OR10X1, OR1N2, OR2M3, OR4K5, OR4X2, OR51A4, OR5J2, OTUD4P1, P3H1, P4HTM, PALM2AKAP2, PATE2, PAXBP1, PCDH17, PCDH9, PDLIM7, PELP1, PIEZO2, PIK3CG,
PKN3, PLA2G15, PLEC, PLEKHA2, PLEKHG2, PLOD3, POLR3A, POMGNT1, PPP3R2, PPP4R1L, PRAM1, PRKCSH, PRKG1, PROM2, PRSS16, PSENEN, PSG8, PTPRE, PWWP3B, QSER1, RAB36, RBCK1, RIC3, RMDN2, RMDN3,
RNF111, RNF114, RNF213, ROBO2, ROS1, RRP15, RYR1, SAXO6, SCAPER, SCN5A, SCN9A, SEC16A, SEMA3D, SEMA4B, SEPTIN9, SEZ6L, SHANK2, SLC10A1, SLC12A7, SLC12A9, SLC18A1, SLC18A2, SLC1A6, SLC24A5, SLC30A8,
SLC8A1, SMARCA2, SMARCD2, SMC2, SMG1, SP140, SP140L, SPAG16, SPAG17, SPDL1, SRGAP1, SRRD, SRRT, ST8SIA1, STK38L, STRN3, STUB1, STXBP6, SUPT5H, SYNE2, SYNM, TAFA4, TBC1D29P, TCEA3, THOC1,
TMC6, TMEM131, TNFRSF8, TNFSF14, TNXB, TP53, TPTE, TRIM13, TRIM32, TRIM37, TRIP6, TRMT2B, TROAP, TRPM2, TSHB, TTC6, TTN, TUBB8, TUBGCP4, TUT7, UBE2U, UBN2, UNC13C, UTP6, VCX,
VIL1, VSIG10L, VWA5B1, WDFY4, WDR27, XIRP2, XPNPEP2, YME1L1, ZBTB45, ZC3H12A, ZMYM3, ZNF106, ZNF177, ZNF251, ZNF318, ZNF419, ZNF44, ZNF592, ZNF598, ZNF681, ZNF790, ZNF800, ZNRF3, ZSCAN5C, ZSCAN5DP,
ZWINT
